Set: grm3
Species: Homo sapiens
Database: Harmonizome dataset GeneRIF Biological Term Annotations
Description: glutamate receptor, metabotropic 3. L-glutamate is the major excitatory neurotransmitter in the central nervous system and activates both ionotropic and metabotropic glutamate receptors. Glutamatergic neurotransmission is involved in most aspects of normal brain function and can be perturbed in many neuropathologic conditions. The metabotropic glutamate receptors are a family of G protein-coupled receptors, that have been divided into 3 groups on the basis of sequence homology, putative signal transduction mechanisms, and pharmacologic properties. Group I includes GRM1 and GRM5 and these receptors have been shown to activate phospholipase C. Group II includes GRM2 and GRM3 while Group III includes GRM4, GRM6, GRM7 and GRM8. Group II and III receptors are linked to the inhibition of the cyclic AMP cascade but differ in their agonist selectivities. [provided by RefSeq, Jul 2008] (NCBI Entrez Gene Database, 2913)
Set type: biological term
Association: gene-biological term associations from literature-supported statements describing functions of genes
Measurement: association by literature curation

Genes (8):
GRM3, DAOA, DAO, DTNBP1, DISC1, RGS4, NRG1, GRIN2B
